# GO0010033 response to organic substance

Organism: Mus musculus
Source: miEAA, miRWalk GO mature

microRNAs (21):
- mmu-miR-134-5p
- mmu-miR-1a-3p
- mmu-miR-324-3p
- mmu-miR-340-5p
- mmu-miR-758-3p
- mmu-miR-136-5p
- mmu-miR-181a-5p
- mmu-miR-425-5p
- mmu-miR-19b-3p
- mmu-miR-33-5p
- mmu-let-7b-5p
- mmu-miR-24-3p
- mmu-miR-103-3p
- mmu-miR-17-5p
- mmu-miR-7b-5p
- mmu-miR-124-3p
- mmu-miR-9-5p
- mmu-miR-15a-5p
- mmu-miR-30e-5p
- mmu-miR-362-5p
- mmu-miR-34b-5p
